Organism: Homo sapiens
Source: Enrichr library COVID-19 Related Gene Sets 2021
Set type: gene sets from coronavirus studies: infection signatures, host interactors and screen hits
Resource: https://maayanlab.cloud/covid19/

Genes (476):
MAP3K8, PPP2R2A, IFITM1, KLF4, BLTP3A, DAB2IP, CREBRF, RIOK3, ITPKC, HIVEP2, TNFAIP2, HIVEP1, DSG3, WFDC5, CSRNP1, B3GNT7, TTC39B, IFIT1, BCL2L11, SERPINA10, LGALS9, ETS1, MB21D2, PLA2G4C, PDGFB,
NAMPT, OAS1, TRANK1, TDRD7, PRDM1, KDM6B, XAF1, CSF1, MMP13, MT2A, ZSWIM4, BACH1, SERTAD2, SP140L, CD274, RBM11, IRS2, RIPK2, PLEKHG7, NFKB2, F3, SOX9, CD69, USP18, HERC5,
GPCPD1, ITGAM, PTGS2, IRF9, ZC3HAV1, PSMB8, SAMD9L, CHAC1, NCF2, PTK2B, GADD45B, PTAFR, TRIM21, IL12A, PPP1R15A, KYNU, BCL9L, RASGEF1B, UBD, PDP1, THEMIS2, KRT23, HES1, TRAFD1, FGF19,
IFNL3, IFNL1, SCN3A, TNFAIP3, CD22, KRT17, EPC1, NLRC5, FUT1, ETV7, IFIT5, TP53BP2, PARP14, ZCCHC2, SAA4, NFE2L3, UBE2L6, NLRP1, TRIM22, CCL20, BHLHE41, PCK2, GADD45A, IFNB1, SDS,
DLC1, PHF11, NLRP3, TAP1, RASGRP3, ADAR, DDX60, APOL4, DHX58, DDX60L, JUN, PPM1K, KRTAP2-3, CLK4, RICTOR, IFNL2, RELB, SERPINB9, SERPINB2, UGCG, KIAA0040, BMP2, LAMA2, ST3GAL1, ARHGEF28,
PNRC1, RCAN1, DENND3, EGR1, GSDMB, C1R, SPRY2, ADM2, NFAT5, BTN3A1, SRFBP1, SERPINB1, SYNPO, TRIB1, GBP4, EPSTI1, DUSP8, TIAM2, ARRDC3, NAV2, NAV3, C1S, TUBE1, TNFSF10, TICAM1,
RNF213, GTPBP2, FOXO1, CYTH4, SERPINE1, EDN1, TRIM56, ZC3H12A, SEMA3A, FLNB, GBP2, DEFB4A, OTUD1, ASNS, PLSCR1, AMIGO2, FBXO32, MXD1, EFNA1, RND3, FUT3, SEMA7A, PDZD2, BIRC3, APOBEC3D,
KRT6B, SOD2, ATF4, NFKBIA, C3, ANKRD1, CSF3, CEACAM1, NEDD9, OAS2, ZFP36L1, ANKRD33B, DEPDC7, IFNGR2, BATF2, ADRB2, CCNL1, TNFRSF11B, RIGI, TUFT1, FOSL2, JAK2, RREB1, FOSB, GBP5,
IFI44, IRAK2, ALDH1L2, SERPINB7, CFLAR, NEURL3, APOBEC3F, SEC16B, CDKN1A, PARP10, KLF6, PARP12, TNFSF15, CDC14A, LYN, GBP1, INHBA, CLK1, VCAM1, FOSL1, GBP3, DUSP5, ZNFX1, TGFB2, TBC1D22B,
SLC25A37, HBEGF, CXCL10, HELZ2, DDO, TRIM38, BHLHE40, GEM, GIMAP2, BCL3, ETS2, DUSP16, UBA7, FSTL3, RIMKLB, HSH2D, PLAT, DCP1A, CYP1B1, MAP3K13, TNIP1, OAS3, PTGER4, HERC6, L1CAM,
PARD6B, AJUBA, ISG20, IFIH1, CYP1A1, PDE4B, TIPARP, APOL6, PLAU, SDC4, EGR2, BDKRB2, LATS2, BCAR3, APOBEC3G, FLT3LG, ZBTB43, CCL2, KMO, MYD88, SECTM1, LST1, THBS1, PIM1, SAMD4A,
HDAC9, SMAD7, NR1D1, SMAD3, COXFA4L2, IRF6, NR4A2, ZEB2, NMI, NR4A3, RNF19B, RBMS2, KIAA1217, IFI35, MX1, EDN2, B3GNT5, ZFP36, PELI1, CXCL2, TMPRSS3, PLEKHA4, DNAJB4, LRRN3, IER3,
ABL2, PML, KDM6A, STAT2, RASGRP1, TRIM5, NFKBIZ, INHBE, SPSB1, IRF7, PSAT1, BACH2, PHLDB2, IFNL4, PMAIP1, SP8, CMPK2, PARP9, IL1B, B4GALT5, MAFF, EIF2AK2, SAMHD1, BCL10, IRF1,
N4BP1, PNPT1, RAB11FIP1, RAB8B, MAST4, IL15, IKZF3, NUAK2, OASL, TLR3, IDO1, TFAP2A, SAMD9, CX3CL1, EREG, IL1A, LTB, NFATC2, CXCL1, TYMP, RBM43, GMPR, HLA-F, CHD2, KLF10,
MAP1B, LAMP3, ICAM1, ZBP1, PPP1R15B, DUOX1, TRIM25, S100P, NKX3-1, NUB1, JDP2, ZNF385C, ULBP1, AKAP12, SAT1, CCL5, RSRC2, TNFSF13B, PARP8, OPTN, PHACTR4, GATA3, PER1, TRIM14, ZNF217,
SAMSN1, MTHFD2, NR1D2, CYLD, IFI16, SIK1, PTX3, TRAF1, RND1, CXCL11, KBTBD2, IFIT3, SLC7A5, LIF, RTP4, STAT1, STC2, CSRNP2, DUOX2, SLFN5, CXCL3, FBXO6, FGD6, NFKB1, ZNF267,
HDX, DUOXA2, DUSP10, CREB5, IL6, RSAD2, TNF, CASP1, ALDH1A3, CSF2, KLHDC7B, DTX3L, CNKSR3, TNFRSF10B, G0S2, SKIL, NUAK1, SP110, PSMB9, DUSP1, LRP2, TSC22D2, ERRFI1, SYTL3, ISG15,
GATA6, FILIP1L, NEDD4, CH25H, NRCAM, JAG1, NR3C1, PLAUR, BCL2L14, APOL3, BBC3, CALD1, ZBTB10, LIFR, KCNJ15, CTH, IL15RA, PTPRH, VEGFA, CITED2, SLC1A4, ZC3H12C, TP53INP2, IRF2, KIF21B,
CCL22, FST, BAHCC1, AMOTL2, ARID5B, ZNF462, IFITM2, IFIT2, C1QTNF1, CYP3A5, TXNIP, MX2, GSE1, TMEM140, BST2, FOXO3, SLC15A3, LAP3, SOX4, ATF3, NCOA7, DAPP1, IFI44L, XRN1, ARRDC4,
SP100

Gene list: 500 genes up regulated by SARS-COV-2 infection of Calu3 cells
